# multiple sclerosis

Organism: Mus musculus
Source: Rat Genome Database disease ontology annotations
Evidence codes: IAGP association of genotype and phenotype; IEP expression pattern; IMP mutant phenotype; ISO sequence orthology

A demyelinating disease that involves damage to the fatty myelin sheaths around the axons of the brain and spinal cord resulting in demyelination and scarring.

Genes annotated directly (167):
- H2-Ab1 (histocompatibility 2, class II antigen A, beta 1): ISO from CTD | susceptibility, ISO from OMIM; ISO PMID:20463743; ISO PMID:21741664; 1 more
- Nefh: severity, ISO PMID:16764346
- Hsp90ab1: ISO PMID:14688203
- Apoc2: ISO PMID:10335523
- Cd46: ISO PMID:21177319
- Nefl: ISO PMID:33317883 | disease progression, ISO PMID:31383792
- Lrrc8c: ISO from CTD PMID:31068361
- Rgma: ISO PMID:20072140
- Vhl: ISO from CTD PMID:31068361
- Irf8: ISO from CTD PMID:19525953
- Kif1b: ISO from CTD PMID:18997785 | susceptibility, ISO PMID:18997785
- Nlrp3: ISO from CTD PMID:25458313
- Fas: ISO PMID:8879222 | susceptibility, ISO PMID:12098516
- Gstt1: ISO PMID:23932298
- Stat4: ISO from CTD PMID:24076602
- Agt: ISO PMID:17715340
- Cd40: ISO from CTD PMID:19525955 | susceptibility, ISO PMID:20190274; ISO PMID:20634952
- Nedd9: ISO from CTD PMID:31068361
- Clec16a: ISO from CTD PMID:18946483; ISO PMID:21653641
- Vcam1: ISO from CTD PMID:20175758
- Cmah: ISO from CTD PMID:31068361
- Sele: ISO from CTD PMID:20175758
- Cd28: ISO PMID:14975605
- Tlr4: ISO PMID:18644848
- Vdr (vitamin D (1,25-dihydroxyvitamin D3) receptor): ISO from GAD PMID:15118671; ISO from CTD PMID:25853421; ISO PMID:26540116 | susceptibility, ISO PMID:21664963; ISO PMID:25685788
- Ccr3: ISO PMID:21427490
- Cldn11 (claudin 11): ISO from CTD PMID:25911099
- Hdac1: ISO PMID:20037577
- Ccl7: ISO PMID:12127674; ISO PMID:9655469
- Il1b (interleukin 1 beta): ISO from CTD PMID:15210533 | severity, ISO PMID:10025794
- Xbp1: ISO from CTD PMID:30661753
- Cblb: ISO from CTD PMID:20453840
- Plec: ISO from ClinVar PMID:28492532
- Ciita: ISO PMID:21653641 | susceptibility, ISO PMID:15821736
- Il6: ISO PMID:24155968 | severity, ISO PMID:23202972 | treatment, ISO PMID:26285213
- Mog (myelin oligodendrocyte glycoprotein): ISO PMID:17142321
- Sh2d2a: ISO PMID:11528519 | susceptibility, ISO PMID:18554728
- Gabra3: ISO PMID:9561979
- Bdnf: onset, ISO PMID:20656764
- Cnr1: ISO from CTD PMID:12876144
- Dst: ISO from ClinVar PMID:25741868
- Nectin2: ISO from CTD PMID:16738668 | severity, ISO PMID:16738668
- Il1rn: ISO from CTD PMID:25458313
- Cyp27b1 (cytochrome P450, family 27, subfamily b, polypeptide 1): ISO from ClinVar PMID:20926527
- mt-Atp6: ISO PMID:17619138; ISO PMID:18708297
- Pomc: ISO from CTD PMID:2843795
- Adipoq: ISO PMID:20714168
- Il2ra: ISO from CTD PMID:17660530; ISO PMID:19125193
- Hspa8: ISO PMID:16303141
- Shh: ISO PMID:18991353
- Ccl1: ISO PMID:19865101
- Lrch1: IAGP from MouseDO
- Psmb9 (proteasome (prosome, macropain) subunit, beta type 9 (large multifunctional peptidase 2)): ISO PMID:20174631
- Mcam: ISO from CTD PMID:23595028
- Cd24a: ISO PMID:14657362
- Fasl (Fas ligand): ISO PMID:11438180; ISO from CTD PMID:31068361
- Il12a: ISO from CTD PMID:24076602
- Icam1: ISO from CTD PMID:20175758
- Klhl6: ISO from CTD PMID:31068361
- Phactr2: ISO PMID:20546594
- Mphosph9: susceptibility, ISO PMID:19879194
- Il13: ISO PMID:22031307 | severity, ISO PMID:21677024
- H2-Aa: susceptibility, ISO PMID:21741664
- Casp1 (caspase 1): ISO from CTD PMID:25458313
- Polg: ISO PMID:20837861
- Grm8 (glutamate receptor, metabotropic 8): ISO PMID:15589052
- Il4: onset, ISO PMID:9184650
- Gstp1: disease progression, ISO PMID:10680782
- H2-Ea: ISO PMID:10527398; ISO from CTD PMID:17660530; ISO PMID:19834503
- Traf1: ISO from CTD PMID:31068361
- Fcgr4: disease progression, ISO PMID:18155780
- Tnfaip3: ISO from CTD PMID:24076602
- Edn1: ISO PMID:12646761
- Nr1h3: ISO from ClinVar PMID:27253448
- Slc11a1: ISO from CTD PMID:16597321; ISO PMID:18973068
- Il7r: ISO from CTD PMID:17660530
- Ifng: ISO from CTD PMID:23517930 | susceptibility, ISO PMID:9818947
- Zfp267: ISO from CTD PMID:31068361
- H2-Eb1 (histocompatibility 2, class II antigen E beta): ISO from ClinVar PMID:25741868; ISO from CTD PMID:25911099 | onset, ISO PMID:20580995 | susceptibility, ISO from OMIM; ISO PMID:20207784; ISO PMID:21440682; 2 more
- Kcnj10: ISO from CTD PMID:24070676
- Kif5a: susceptibility, ISO PMID:20508602
- Tnf: IAGP from MouseDO; ISO PMID:8887999 | disease progression, ISO PMID:8964914
- Jag1: ISO PMID:16934875 | disease progression, ISO PMID:20805994
- Apoe (apolipoprotein E): ISO from CTD PMID:15048896; ISO from GAD PMID:15118671
- Prnp: ISO from CTD PMID:31068361
- Ctsh: IEP PMID:17086443
- Il4ra: ISO PMID:14712310
- Rnf19a: ISO from CTD PMID:31068361
- Dusp28: ISO from CTD PMID:31068361
- Apoa1: ISO PMID:20350318
- Aim2: ISO from CTD PMID:31068361
- Cxcl15: ISO PMID:20138139
- Ager: susceptibility, ISO PMID:21511691
- Tyk2: ISO from CTD PMID:19525955
- Ern1: ISO from CTD PMID:30661753
- A2m: ISO PMID:11498265
- mt-Nd2: ISO PMID:18708297
- Ptprc: ISO PMID:11101853
- Ccl20 (C-C motif chemokine ligand 20): ISO from CTD PMID:31068361
- Ndufs2: ISO PMID:18682780
- Prf1: IAGP from MouseDO; IMP PMID:19680139; ISO PMID:20921521; 1 more
- P2rx7: ISO from CTD PMID:17728465
- Gli1: ISO PMID:18991353
- Ccl5: ISO PMID:11091283
- Cacna1b (calcium channel, voltage-dependent, N type, alpha 1B subunit): ISO PMID:11353727
- Nabp1: ISO from CTD PMID:31068361
- mt-Nd1: ISO PMID:18566918
- Mmp9 (matrix metallopeptidase 9): ISO PMID:20471697; ISO PMID:23401127 | susceptibility, ISO PMID:19628284
- Cd86: susceptibility, ISO PMID:26531698
- Il10: ISO from CTD PMID:23517930
- Gstm5: disease progression, ISO PMID:10680782
- mt-Atp8: ISO PMID:17619138
- Ccl2: ISO PMID:19865101
- Cmpk2: ISO PMID:20136355
- Ngfr: ISO PMID:11829348
- B4galt5 (UDP-Gal:betaGlcNAc beta 1,4-galactosyltransferase, polypeptide 5): ISO PMID:25216636
- Jarid2: ISO from CTD PMID:31068361
- Nono: ISO PMID:29100048
- Cst3: IEP PMID:17086443; ISO PMID:12589965
- Il21r: ISO PMID:20072140; ISO PMID:21281812
- Ccl12: ISO PMID:19865101
- Cd96: ISO from CTD PMID:31068361
- Tnfsf9: ISO PMID:16970683
- Cdk17: ISO from CTD PMID:31068361
- Klk6: IEP PMID:11802715
- Ctsb: IEP PMID:17086443; ISO PMID:11134381
- Cav1: ISO PMID:19828204
- Spp1: ISO PMID:11721059; ISO PMID:15885319
- Atp1a3: ISO from ClinVar PMID:25741868
- Ctsl: IEP PMID:17086443
- Grn: ISO PMID:21613335
- Tnfrsf1a: ISO from ClinVar PMID:11443543; ISO from CTD PMID:19525953; ISO PMID:22801493 | susceptibility, ISO from OMIM
- Irf5: ISO PMID:25392335 | susceptibility, ISO PMID:20861862
- Sox2: ISO PMID:26290228
- Tnfsf14: ISO from CTD PMID:24076602
- Il17a: ISO PMID:21455110; ISO from CTD PMID:23517930
- Il7: ISO from CTD PMID:17660816
- Mag: ISO PMID:2419505
- Cntf: onset, ISO PMID:11890844
- Mmp12: susceptibility, ISO PMID:19628284
- Cd44: ISO from CTD PMID:31068361
- Ache: ISO PMID:2953866
- Rbpj: ISO from CTD PMID:25853421
- Ccr5: ISO PMID:12111306; ISO PMID:12451219
- Bche: ISO from CTD PMID:20122907
- Rhoa (ras homolog family member A): ISO PMID:17983427
- Sys1: ISO from CTD PMID:31068361
- Pla2g7: ISO PMID:22246459
- H6pd (hexose-6-phosphate dehydrogenase (glucose 1-dehydrogenase)): ISO PMID:19935835
- Prkn: ISO PMID:19716418
- Gstm3: disease progression, ISO PMID:10680782
- Ctla4: ISO PMID:10082437; ISO PMID:19740340
- Bcl2l2: ISO PMID:24270187
- Acan: ISO PMID:11764092
- Igf2 (insulin-like growth factor 2): ISO PMID:10417663
- B4galt6: ISO PMID:25216636
- Ifnb1: ISO from CTD PMID:10520943 | treatment, ISO PMID:15389896
- Gstm1: disease progression, ISO PMID:10680782 | onset, ISO PMID:23932298 | susceptibility, ISO PMID:17437619
- Gc: ISO PMID:18807170; ISO PMID:19324981; ISO from CTD PMID:25590278 | susceptibility, ISO PMID:12137326
- Mbp: ISO PMID:1691612
- Il23r: ISO PMID:18368064
- Notch4: ISO PMID:21654846
- Col1a1: ISO PMID:20456365
- Tap2: ISO PMID:7928442 | susceptibility, ISO PMID:7759306
- Cd6: ISO from CTD PMID:19525953
- Cnp: ISO PMID:18676363; ISO PMID:19473295
- Pnmt: ISO PMID:11958827

Genes annotated directly: ISO from ClinVar (4):
Rnf217, Pdcd1, Lamb1, Lama5

Shown not to apply (14):
- Cfh (complement component factor h): no association, ISO PMID:21618592
- Ciita : no association, ISO PMID:16426246
- Ctla4 : no association, ISO PMID:17942509
- Gc : no association, ISO PMID:12044990
- Gstt1 : no association, ISO PMID:10680782
- Il23r : no association, ISO PMID:24547735
- Kif1b : no association, ISO PMID:20502484
- Mmp9 : no association, ISO PMID:10713364
- Nectin2 : no association, ISO PMID:17376543
- Ptpn22 (protein tyrosine phosphatase, non-receptor type 22 (lymphoid)): no association, ISO PMID:15934099
- Slc11a1 : no association, ISO PMID:15584484
- Tap2 : no association, ISO PMID:7797617
- Tnf : no association, ISO PMID:9270614
- Vdr : no association, ISO PMID:27049563

Further genes annotated to more specific terms (21):
Cd80 Cd36 Cspg4 Klc1 S100b Adamts14 Chi3l1 Havcr1 Nod2 Ctss Mmp19 Chit1 Ackr3 Chia1 Cd274 Igfbp3 Timp1 Apoa4 Nog Aqp4 Serpine1

Identifier: DOID:2377
Synonyms: acute fulminating multiple sclerosis; disseminated sclerosis; generalized multiple sclerosis; insular sclerosis; MS; MS (Multiple Sclerosis)
Parent terms: is a Demyelinating Autoimmune Diseases, CNS
Child terms with annotated genes: primary progressive multiple sclerosis (11); relapsing-remitting multiple sclerosis (25); Opticospinal Multiple Sclerosis (1)
